GO term: establishment of organelle localization
Species: Bos taurus
Database: Gene Ontology annotations
Description: The directed movement of an organelle to a specific location.
Identifier: GO:0051656
Synonyms: establishment of organelle localisation
Parent terms: is a establishment of localization; is a organelle localization
Child terms with annotated genes: ribosomal subunit export from nucleus (15); nuclear migration (13); mast cell degranulation (12); establishment of spindle localization (34); establishment of vesicle localization (56); establishment of mitochondrion localization (16); establishment of centrosome localization (1); establishment of Golgi localization (4); organelle transport along microtubule (49); microtubule plus-end directed mitotic chromosome migration (1)
Aspect: biological process
Evidence codes: ISS sequence or structural similarity

Genes annotated directly (1):
- NLRP5 (NLR family pyrin domain containing 5): involved in, ISS

Further genes annotated to more specific terms (147):
- AP3D1 (adaptor related protein complex 3 subunit delta 1)
- CLNK (cytokine dependent hematopoietic cell linker)
- SKA3 (spindle and kinetochore associated complex subunit 3)
- NR4A3 (nuclear receptor subfamily 4 group A member 3)
- MYO5A (myosin VA)
- MISP (mitotic spindle positioning)
- LIMK2 (LIM domain kinase 2)
- ZW10 (zw10 kinetochore protein)
- CDK5 (cyclin dependent kinase 5)
- RPS15 (ribosomal protein S15)
- YWHAZ (tyrosine 3-monooxygenase/tryptophan 5-monooxygenase activation protein zeta)
- ARHGEF2 (Rho/Rac guanine nucleotide exchange factor 2)
- KAT5 (lysine acetyltransferase 5)
- SAPCD2 (suppressor APC domain containing 2)
- PKD1 (polycystin 1, transient receptor potential channel interacting)
- ARHGAP21 (Rho GTPase activating protein 21)
- NDE1 (nudE neurodevelopment protein 1)
- HSBP1 (heat shock factor binding protein 1)
- LMNA (lamin A/C)
- FNBP1L (formin binding protein 1 like)
- LIN7A (lin-7 homolog A, crumbs cell polarity complex component)
- AP3M2 (adaptor related protein complex 3 subunit mu 2)
- RAB1A (RAB1A, member RAS oncogene family)
- DNM1 (dynamin 1)
- DYNLT1 (dynein light chain Tctex-type 1)
- DNM2 (dynamin 2)
- NSFL1C (NSFL1 cofactor)
- ASPM (assembly factor for spindle microtubules)
- RAB11B (RAB11B, member RAS oncogene family)
- BLOC1S1 (biogenesis of lysosomal organelles complex 1 subunit 1)
- NUP88 (nucleoporin 88)
- CENPE (centromere protein E)
- NEFL (neurofilament light chain)
- SUN2 (Sad1 and UNC84 domain containing 2)
- RIPOR1 (RHO family interacting cell polarization regulator 1)
- VAMP7 (vesicle associated membrane protein 7)
- TMEM230 (transmembrane protein 230)
- RAB11A (RAB11A, member RAS oncogene family)
- BICD2 (BICD cargo adaptor 2)
- RHOT1 (ras homolog family member T1)
- BICDL2 (BICD family like cargo adaptor 2)
- KIF1C (kinesin family member 1C)
- BLOC1S2 (biogenesis of lysosomal organelles complex 1 subunit 2)
- SPIRE2 (spire type actin nucleation factor 2)
- LOC101904627 (transmembrane protein 230-like)
- KIF5B (kinesin family member 5B)
- MOS (MOS proto-oncogene, serine/threonine kinase)
- GPR15LG (G protein-coupled receptor 15 ligand)
- GJA1 (gap junction protein alpha 1)
- GNAQ (G protein subunit alpha q)
- LOC786363 (tumor susceptibility gene 101 protein)
- AP3B2 (adaptor related protein complex 3 subunit beta 2)
- MX1 (MX dynamin like GTPase 1)
- GRP (gastrin releasing peptide)
- RAN (RAN, member RAS oncogene family)
- BORCS5 (BLOC-1 related complex subunit 5)
- AP3M1 (adaptor related protein complex 3 subunit mu 1)
- SKA1 (spindle and kinetochore associated complex subunit 1)
- BICD1 (BICD cargo adaptor 1)
- MARK1 (microtubule affinity regulating kinase 1)
- HAP1 (huntingtin associated protein 1)
- STXBP1 (syntaxin binding protein 1)
- GNAI1 (G protein subunit alpha i1)
- CLMN (calmin)
- KPNB1 (karyopherin subunit beta 1)
- BLOC1S3 (biogenesis of lysosomal organelles complex 1 subunit 3)
- NMD3 (NMD3 ribosome export adaptor)
- F8A1 (coagulation factor VIII associated 1)
- BICDL1 (BICD family like cargo adaptor 1)
- TRIM46 (tripartite motif containing 46)
- NUP160 (nucleoporin 160)
- OOEP (oocyte expressed protein)
- LTV1 (LTV1 ribosome biogenesis factor)
- PAFAH1B1 (platelet activating factor acetylhydrolase 1b regulatory subunit 1)
- BUD23 (BUD23 rRNA methyltransferase and ribosome maturation factor)
- PDZD11 (PDZ domain containing 11)
- NHERF1 (NHERF family PDZ scaffold protein 1)
- S100A13 (S100 calcium binding protein A13)
- CFL1 (cofilin 1)
- ACTR10 (actin related protein 10)
- XPO1 (exportin 1)
- TUBA1A (tubulin, alpha 1a)
- EPCIP (exosomal polycystin 1 interacting protein)
- SPAST (spastin)
- MAPRE1 (microtubule associated protein RP/EB family member 1)
- MREG (melanoregulin)
- SDAD1 (SDA1 domain containing 1)
- SNAPIN (SNAP associated protein)
- CHGA (chromogranin A)
- CCDC186 (coiled-coil domain containing 186)
- BLOC1S6 (biogenesis of lysosomal organelles complex 1 subunit 6)
- LMNB2 (lamin B2)
- WASF1 (WASP family member 1)
- DYNC1H1 (dynein cytoplasmic 1 heavy chain 1)
- SNCA (synuclein alpha)
- DCTN2 (dynactin subunit 2)
- MX2 (MX dynamin like GTPase 2)
- PKHD1 (PKHD1 ciliary IPT domain containing fibrocystin/polyductin)
- G5E619
- LLGL1 (LLGL scribble cell polarity complex component 1)
- SPIRE1 (spire type actin nucleation factor 1)
- NUSAP1 (nucleolar and spindle associated protein 1)
- ACTR1B (actin related protein 1B)
- NDEL1 (nudE neurodevelopment protein 1 like 1)
- AP3S1 (adaptor related protein complex 3 subunit sigma 1)
- MGARP (mitochondria localized glutamic acid rich protein)
- KIFBP (kinesin family binding protein)
- RHOT2 (ras homolog family member T2)
- LIN7C (lin-7 homolog C, crumbs cell polarity complex component)
- GPSM2 (G protein signaling modulator 2)
- S100A12 (S100 calcium binding protein A12)
- EIF6 (eukaryotic translation initiation factor 6)
- STXBP2 (syntaxin binding protein 2)
- CLN3 (CLN3 lysosomal/endosomal transmembrane protein, battenin)
- DTNBP1 (dystrobrevin binding protein 1)
- KIF16B (kinesin family member 16B)
- CADPS2 (calcium dependent secretion activator 2)
- NDC80 (NDC80 kinetochore complex component)
- SPG11 (SPG11 vesicle trafficking associated, spatacsin)
- SKA2 (spindle and kinetochore associated complex subunit 2)
- FYCO1 (FYVE and coiled-coil domain autophagy adaptor 1)
- SCN11A (sodium voltage-gated channel alpha subunit 11)
- LSG1 (large 60S subunit nuclear export GTPase 1)
- LOC132346044 (GTP-binding nuclear protein Ran-like)
- KIF5A (kinesin family member 5A)
- LIN7B (lin-7 homolog B, crumbs cell polarity complex component)
- HIF1A (hypoxia inducible factor 1 subunit alpha)
- SPDL1 (spindle apparatus coiled-coil protein 1)
- E1BCL3
- ARMCX3 (armadillo repeat containing X-linked 3)
- KIT (KIT proto-oncogene, receptor tyrosine kinase)
- SYNE2 (spectrin repeat containing nuclear envelope protein 2)
- NPM1 (nucleophosmin 1)
- PCM1 (pericentriolar material 1)
- CADPS (calcium dependent secretion activator)
- HDAC3 (histone deacetylase 3)
- TESK1 (testis associated actin remodelling kinase 1)
- AP3B1 (adaptor related protein complex 3 subunit beta 1)
- AP3S2 (adaptor related protein complex 3 subunit sigma 2)
- TOR1A (torsin family 1 member A)
- UBXN2B (UBX domain protein 2B)
- RAB44 (RAB44, member RAS oncogene family)
- TMEM201 (transmembrane protein 201)
- HDAC6 (histone deacetylase 6)
- TRAK2 (trafficking kinesin protein 2)
- ENKD1 (enkurin domain containing 1)
- HTT (huntingtin)
